Gene list: SIMA
Species: Homo sapiens
Database: Harmonizome dataset Sanger Dependency Map Cancer Cell Line Proteomics
Description: cell line derived from Neuroblastoma Metastasis (Cell Model Passports, SIDM00395)
Link: https://cellmodelpassports.sanger.ac.uk/passports/SIDM00395
Set type: cell line
Association: gene-cell line associations by differential expression of genes across cell lines
Measurement: protein expression by mass spectrometry

Higher abundance (97):
ZFAND3, KIF5C, CEP170, SCRN1, MBTD1, RUFY3, GNL1, NEFM, PLEKHA1, NACAD, KLC1, DCX, TUBB2A, ZCCHC3, DDX1, KAT7, BTD, VGF, ZC3HAV1L, TUBB2B, ALYREF, DYNLT1, PRMT6, RGS12, TBCB,
GPX2, AGFG1, DIABLO, ADO, SIKE1, ABI2, ROCK2, REEP2, DCTN1, UBE3C, PDCL, NAP1L5, MAP2, POLDIP3, GPHN, TSLIG3B, ZC3H13, CAMSAP1, NKAP, SNX18, WASF1, ADD1, ANAPC10, TUBGCP2, LSM14B,
IRGQ, QDPR, UBQLN2, WBP11, NEFL, CEP44, DYNLRB1, RBM4, COL17A1, DPYSL4, GPRIN1, ARHGDIA, IGF2BP1, RBP1, GTPBP1, LINC01254, PQBP1, EXOSC8, CPLX1, IGFBPL1, SUMO2, CCAR2, PI4KA, PRRC2A, OXLD1,
DTD1, SFSWAP, NRGN, RBBP9, SAMD1, C12orf57, LUC7L, TTC33, VAMP2, TBCC, MZT2A, TSSC4, RHOA, DCTN4, LSM2, CPLX2, HSPA4L, MLKL, FTO, NOVA2, ATP6V1B2, RUVBL1

Lower abundance (100):
THRAP3 NBAS SP110 MFN2 NDUFB6 CD109 PRDM15 GPD2 SYTL2 USP3 MECR LINC01205 COMTD1 PIGT NFIA SSR1 ADPGK ZNF593 TACC1 IQGAP1 ATP1A1 ARHGEF17 CAMK1D RPL26 HDAC1
XYLT2 LAMP2 ZFPL1 ACOT9 STK38 EFCAB14 RPS24 LRRC7 SENP3 SH3KBP1 NAA30 HIPK2 CHID1 PGAM2 BCAT2 CHD1 FRA10AC1 TRIM25 RAB11B SUMF1 PRNP AHNAK CCDC90B DDX60 FASTKD2
RNF181 OSTC MYH14 AHSG EHD1 PPOX TMX2 NOMO1 GALNT2 MRTO4 SSNA1 ISG20L2 GNG10 IQGAP2 RPL13A ZBTB33 SDHAF2 POLDIP2 CDC50A ATAD3B RSU1 KDM4B NAT10 RPP25L ATAD3A
POLR3K YTHDC2 DBH ILK ERAP1 PIP4P1 CEPT1 ZKSCAN2 ZDHHC13 HMCES LMNA SEC24B CAV1 KHNYN TEX10 LRBA FDX1 PTP4A2 ARPC1B ANXA2 ZNF185 GCDH DHX37 TMEM109 ATP2B4
